Set: Small wrist bones
Species: Homo sapiens
Database: Enrichr library DisGeNET
Set type: genes associated with a disease
Resource: https://www.disgenet.org

Genes (9):
COMP TRPV4 KIF22 GNPTAB DYM NANS SALL4 EIF2AK3 ALDH18A1
